Everolimus CTD 00003479
Homo sapiens, Enrichr library DSigDB

Set type: genes related to a drug: targets, kinase assay hits, perturbation signatures and literature links
Resource: http://tanlab.ucdenver.edu/DSigDB/DSigDBv1.0/

Genes (24):
RPS6KB1, ABCB11, TNF, F3, ESR1, NR3C1, SIRT1, CCNA2, AR, RB1, NOS3, EIF4E, EIF4G1, CCND1, AKT1, EIF4EBP1, CCND3, TDP1, BIRC5, CCND2, MTOR, RPS6, CYP19A1, CASP3
